CUU codon-amino acid adaptor activity
Candida parapsilosis CDC317, Gene Ontology annotations

A triplet codon-amino acid adaptor activity that recognizes a CUU codon.

Identifier: GO:0033417
Synonyms: CTT codon-amino acid adaptor activity
Parent terms: is a triplet codon-amino acid adaptor activity
Aspect: molecular function
Evidence codes: ISM sequence model

Genes annotated directly (1):
- tL(AAG)1: enables, ISM PMID:9023104
